Organism: Homo sapiens
Source: miEAA, miRPathDB GO Biological process mature

microRNAs (4):
- hsa-miR-133b
- hsa-miR-3201
- hsa-miR-451a
- hsa-miR-4791

microRNA set: potassium ion transmembrane transport
